# ZNF527 human tf ARCHS4 coexpression

Organism: Homo sapiens
Source: Enrichr library ARCHS4 TFs Coexp
Set type: genes whose expression correlates most with the named gene across public RNA-seq samples
Resource: http://amp.pharm.mssm.edu/archs4

Genes (299):
ABCB9 AC005189.6 AC008132.13 AC016712.1 AC073065.3 AC110926.4 AC111200.2 AC156455.2 ADAMTS4 ADAMTSL3 AFG2A AFMID AGO3 ALG14 ANKS4B AP006285.1 AP006285.2 AP4S1 APOOL ARHGEF26 ARL17B ARSG ASB18 ASB3 ASPA
ATP1A4 ATP5MGL BNIP3P28 BTBD7P1 C1orf167 C2orf81 C2orf92 C4orf36 C5AR2 CA5A CACNA1A CCDC122 CCDC200 CCDC30 CCDC38 CCNB3P1 CDKAL1 CDKL1 CDKL5 CEACAM22P CEP43 CFAP74 CFAP92 CFAP97D1 CHST12
CHST5 CIBAR1P2 CMB9-22P13.1 CNR2 COL28A1 CRPPA CRX CRYBB2P1 CTB-134H23.3 CTC-281F24.3 CTD-2521M24.4 CTD-2547L16.3 CYB5R5 CYSLTR1 DAAM1 DISP2 EFCAB11 EFCAB12 EML6 F2RL3 FAAP24 FAM124A FAM153CP FAM221A FAM228B
FBXL18 FBXL20 FBXO48 FLJ42102 FOXP1 FTO GALR1 GATAD1 GEMIN6 GPLD1 GTF2H5 GTF2IP7 GTF2IRD2 HCAR1 HELB HERC2P5 HERC2P8 HINFP HNRNPA1P54 HTN1 HYKK IBA57 INO80C INPP5B IZUMO2
KB-1980E6.2 KCNE4 KCNG4 KCTD19 KIF6 KIR3DX1 KLHL33 KPNA5 LINC02210 LLNLF-187D8.1 LPIN3 LRRC36 LRRC57 LRRC74B LRTM1 LYPD5 LYRM4 MARCHF6 MARCKSL1P2 MARVELD2 MARVELD3 MAS1 MCF2L2 MDS2 METTL2B
MGAT4C MOGAT3 MORN3 MPLKIP MPV17L MRPS17P1 MTHFD2P1 MTND4P30 MYCBPAP MYO15A MYO3B NEK5 NIFKP4 NKAP NMNAT1 NOS1 NUGGC ODF2L OLA1P3 ONECUT3 OPA3 OPHN1 OPRM1 OR7D2 ORC4
ORC6 P2RX5-TAX1BP3 PCDHA4 PCDHB1 PCDHGA6 PCNPP5 PDCD6IPP2 PDE11A PDE4C PDZD7 PGBD4 PKD1L2 PKD2L2 PLA2G4C PLEKHD1 PPP5D1P PRR19 PRSS27 PSTK RAB2B RAD52 RHD RILPL1 RNFT2 RP1-296G17.3
RP1-34L19.1 RP11-10O17.1 RP11-111M22.2 RP11-113I24.1 RP11-153M7.3 RP11-15G8.1 RP11-229P13.2 RP11-270M14.1 RP11-286N22.8 RP11-2I17.1 RP11-307A17.2 RP11-346I3.2 RP11-354K4.1 RP11-484L7.1 RP11-551L14.4 RP11-586D19.1 RP11-617J18.1 RP11-628J14.1 RP11-646I6.3 RP11-74M13.4 RP11-93O17.2 RP4-603I14.3 RP4-701O16.5 RP5-1000K24.2 RPS6KA5
RSKR SCAND2P SCLY SCRG1 SENP7 SEPTIN14 SGK3 SH2D3A SH2D6 SHOX SLC14A2 SLC25A16 SLC25A45 SLC35E3 SLC36A2 SLC9A4 SLITRK5 SPACA6 SPATA17 SPATA6L SPIRE2 SPRYD4 SRGAP1 SSTR2 STPG1
SUZ12P1 TBC1D8B TCEANC2 TCF23 TCTN2 THAP5 THAP6 TLCD2 TMEM105 TMEM116 TMEM145 TMEM17 TMEM192 TMEM213 TMEM266 TMEM68 TOGARAM2 TPTE2P2 TRAPPC2 TRDMT1 TRIM41 TRIM72 TRIM73 TSLIG3C U2AF1L4
USHBP1 USP8 WDPCP WFDC1 WTIP XKR9 XPNPEP3 YIPF4 YWHAQP5 Z97634.3 ZBTB25 ZBTB8A ZBTB8B ZC3H8 ZDHHC15 ZIK1P1 ZKSCAN3 ZNF208 ZNF26 ZNF273 ZNF283 ZNF320 ZNF333 ZNF347 ZNF37BP
ZNF382 ZNF383 ZNF397 ZNF414 ZNF445 ZNF506 ZNF556 ZNF665 ZNF674 ZNF688 ZNF70 ZNF713 ZNF716 ZNF791 ZNF793 ZNF8 ZNF829 ZNF835 ZNF850 ZNF891 ZNF969P ZNF99 ZSWIM1 ZYG11A
